Organism: Homo sapiens
Source: miEAA, GO Annotations indirect mature

microRNAs (444):
hsa-let-7a-2-3p, hsa-let-7b-5p, hsa-let-7f-2-3p, hsa-let-7g-3p, hsa-let-7i-3p, hsa-miR-1-3p, hsa-miR-1-5p, hsa-miR-101-3p, hsa-miR-103a-3p, hsa-miR-106a-3p, hsa-miR-106a-5p, hsa-miR-106b-5p, hsa-miR-1185-1-3p, hsa-miR-1185-2-3p, hsa-miR-1203, hsa-miR-122-5p, hsa-miR-1226-3p, hsa-miR-1228-3p, hsa-miR-1237-3p, hsa-miR-1238-3p, hsa-miR-124-3p, hsa-miR-1247-3p, hsa-miR-1248, hsa-miR-1250-3p, hsa-miR-1255a,
hsa-miR-1255b-2-3p, hsa-miR-1255b-5p, hsa-miR-125b-2-3p, hsa-miR-126-5p, hsa-miR-1277-5p, hsa-miR-1278, hsa-miR-128-1-5p, hsa-miR-128-2-5p, hsa-miR-1284, hsa-miR-1285-5p, hsa-miR-129-1-3p, hsa-miR-129-2-3p, hsa-miR-129-5p, hsa-miR-1297, hsa-miR-1304-3p, hsa-miR-1304-5p, hsa-miR-1305, hsa-miR-130a-3p, hsa-miR-130b-3p, hsa-miR-132-3p, hsa-miR-1323, hsa-miR-133a-3p, hsa-miR-133b, hsa-miR-144-3p, hsa-miR-146a-5p,
hsa-miR-147a, hsa-miR-148a-5p, hsa-miR-150-5p, hsa-miR-151a-3p, hsa-miR-153-5p, hsa-miR-15a-5p, hsa-miR-15b-5p, hsa-miR-16-5p, hsa-miR-17-5p, hsa-miR-181a-5p, hsa-miR-185-5p, hsa-miR-186-5p, hsa-miR-190a-3p, hsa-miR-1911-3p, hsa-miR-1915-3p, hsa-miR-192-3p, hsa-miR-192-5p, hsa-miR-193a-3p, hsa-miR-193b-3p, hsa-miR-195-5p, hsa-miR-1976, hsa-miR-19a-5p, hsa-miR-19b-1-5p, hsa-miR-19b-2-5p, hsa-miR-204-5p,
hsa-miR-205-5p, hsa-miR-20a-5p, hsa-miR-20b-5p, hsa-miR-21-5p, hsa-miR-210-3p, hsa-miR-211-5p, hsa-miR-2113, hsa-miR-2116-3p, hsa-miR-2116-5p, hsa-miR-214-5p, hsa-miR-215-5p, hsa-miR-216a-5p, hsa-miR-218-5p, hsa-miR-219b-3p, hsa-miR-22-3p, hsa-miR-22-5p, hsa-miR-221-3p, hsa-miR-221-5p, hsa-miR-222-3p, hsa-miR-2355-3p, hsa-miR-25-5p, hsa-miR-26a-5p, hsa-miR-26b-5p, hsa-miR-301a-3p, hsa-miR-301b-3p,
hsa-miR-302a-3p, hsa-miR-302b-3p, hsa-miR-302b-5p, hsa-miR-302c-3p, hsa-miR-302c-5p, hsa-miR-302d-3p, hsa-miR-302d-5p, hsa-miR-302e, hsa-miR-302f, hsa-miR-3064-5p, hsa-miR-30a-5p, hsa-miR-30d-5p, hsa-miR-3117-5p, hsa-miR-3123, hsa-miR-3135b, hsa-miR-3140-3p, hsa-miR-3145-5p, hsa-miR-3153, hsa-miR-3177-5p, hsa-miR-3194-3p, hsa-miR-3194-5p, hsa-miR-3197, hsa-miR-320a-3p, hsa-miR-323b-3p, hsa-miR-324-3p,
hsa-miR-324-5p, hsa-miR-328-5p, hsa-miR-329-3p, hsa-miR-331-3p, hsa-miR-335-3p, hsa-miR-335-5p, hsa-miR-338-3p, hsa-miR-34a-5p, hsa-miR-3609, hsa-miR-3613-3p, hsa-miR-362-3p, hsa-miR-3621, hsa-miR-363-5p, hsa-miR-3652, hsa-miR-3655, hsa-miR-3659, hsa-miR-365a-5p, hsa-miR-365b-5p, hsa-miR-3663-5p, hsa-miR-3666, hsa-miR-3667-5p, hsa-miR-3672, hsa-miR-3675-3p, hsa-miR-3689d, hsa-miR-3692-3p,
hsa-miR-3692-5p, hsa-miR-372-3p, hsa-miR-373-3p, hsa-miR-374a-5p, hsa-miR-374b-3p, hsa-miR-377-5p, hsa-miR-378j, hsa-miR-3919, hsa-miR-3937, hsa-miR-3941, hsa-miR-3942-5p, hsa-miR-3943, hsa-miR-424-5p, hsa-miR-4273, hsa-miR-4279, hsa-miR-4287, hsa-miR-4295, hsa-miR-4306, hsa-miR-4313, hsa-miR-4421, hsa-miR-4427, hsa-miR-4428, hsa-miR-4430, hsa-miR-4436b-5p, hsa-miR-4444,
hsa-miR-4447, hsa-miR-4457, hsa-miR-4465, hsa-miR-4469, hsa-miR-4472, hsa-miR-4473, hsa-miR-448, hsa-miR-4499, hsa-miR-4505, hsa-miR-450b-5p, hsa-miR-452-3p, hsa-miR-4524a-5p, hsa-miR-4524b-5p, hsa-miR-4537, hsa-miR-4539, hsa-miR-454-3p, hsa-miR-454-5p, hsa-miR-455-3p, hsa-miR-4633-5p, hsa-miR-4639-5p, hsa-miR-4641, hsa-miR-4644, hsa-miR-4646-3p, hsa-miR-4658, hsa-miR-4659a-3p,
hsa-miR-4659b-3p, hsa-miR-4662a-3p, hsa-miR-4666a-5p, hsa-miR-4668-5p, hsa-miR-4676-5p, hsa-miR-4677-5p, hsa-miR-4680-3p, hsa-miR-4680-5p, hsa-miR-4684-5p, hsa-miR-4685-3p, hsa-miR-4686, hsa-miR-4690-3p, hsa-miR-4691-5p, hsa-miR-4695-3p, hsa-miR-4695-5p, hsa-miR-4696, hsa-miR-4703-5p, hsa-miR-4705, hsa-miR-4713-5p, hsa-miR-4719, hsa-miR-4722-3p, hsa-miR-4726-3p, hsa-miR-4731-5p, hsa-miR-4733-3p, hsa-miR-4743-5p,
hsa-miR-4772-3p, hsa-miR-4778-3p, hsa-miR-4778-5p, hsa-miR-4782-5p, hsa-miR-4789-3p, hsa-miR-4795-3p, hsa-miR-4796-3p, hsa-miR-4803, hsa-miR-493-5p, hsa-miR-497-5p, hsa-miR-498-5p, hsa-miR-5002-5p, hsa-miR-5004-3p, hsa-miR-5008-5p, hsa-miR-500a-5p, hsa-miR-500b-3p, hsa-miR-5010-3p, hsa-miR-5011-5p, hsa-miR-503-5p, hsa-miR-504-3p, hsa-miR-505-3p, hsa-miR-5088-3p, hsa-miR-5089-5p, hsa-miR-510-3p, hsa-miR-512-3p,
hsa-miR-513b-5p, hsa-miR-514a-3p, hsa-miR-514b-3p, hsa-miR-515-5p, hsa-miR-5187-3p, hsa-miR-5189-3p, hsa-miR-518c-5p, hsa-miR-5193, hsa-miR-5197-3p, hsa-miR-519a-3p, hsa-miR-519b-3p, hsa-miR-519c-3p, hsa-miR-519d-3p, hsa-miR-519d-5p, hsa-miR-519e-5p, hsa-miR-520a-3p, hsa-miR-520b-3p, hsa-miR-520c-3p, hsa-miR-520d-3p, hsa-miR-520e-3p, hsa-miR-520f-3p, hsa-miR-526b-3p, hsa-miR-532-3p, hsa-miR-532-5p, hsa-miR-548aa,
hsa-miR-548ah-5p, hsa-miR-548ap-3p, hsa-miR-548at-5p, hsa-miR-548c-3p, hsa-miR-548m, hsa-miR-548o-3p, hsa-miR-548t-3p, hsa-miR-548u, hsa-miR-552-5p, hsa-miR-5571-5p, hsa-miR-5579-5p, hsa-miR-5580-3p, hsa-miR-5581-3p, hsa-miR-5584-3p, hsa-miR-5586-5p, hsa-miR-5587-3p, hsa-miR-5587-5p, hsa-miR-5589-3p, hsa-miR-5589-5p, hsa-miR-5591-3p, hsa-miR-5685, hsa-miR-5691, hsa-miR-5692a, hsa-miR-5695, hsa-miR-5698,
hsa-miR-5699-3p, hsa-miR-570-3p, hsa-miR-5706, hsa-miR-571, hsa-miR-574-5p, hsa-miR-575, hsa-miR-578, hsa-miR-5787, hsa-miR-582-3p, hsa-miR-582-5p, hsa-miR-586, hsa-miR-603, hsa-miR-607, hsa-miR-6071, hsa-miR-6074, hsa-miR-6077, hsa-miR-6079, hsa-miR-6083, hsa-miR-6086, hsa-miR-6089, hsa-miR-6134, hsa-miR-617, hsa-miR-618, hsa-miR-619-5p, hsa-miR-627-3p,
hsa-miR-629-3p, hsa-miR-634, hsa-miR-637, hsa-miR-646, hsa-miR-6499-3p, hsa-miR-6504-3p, hsa-miR-6504-5p, hsa-miR-6505-5p, hsa-miR-6506-5p, hsa-miR-6509-3p, hsa-miR-6512-3p, hsa-miR-6513-3p, hsa-miR-6514-3p, hsa-miR-6516-5p, hsa-miR-652-5p, hsa-miR-658, hsa-miR-660-5p, hsa-miR-665, hsa-miR-670-3p, hsa-miR-6720-5p, hsa-miR-6727-3p, hsa-miR-6728-3p, hsa-miR-6733-5p, hsa-miR-6736-3p, hsa-miR-6739-3p,
hsa-miR-6739-5p, hsa-miR-6744-5p, hsa-miR-6745, hsa-miR-6747-3p, hsa-miR-6748-3p, hsa-miR-6749-3p, hsa-miR-675-5p, hsa-miR-6751-5p, hsa-miR-6752-5p, hsa-miR-6757-3p, hsa-miR-676-3p, hsa-miR-6764-5p, hsa-miR-6765-5p, hsa-miR-6771-3p, hsa-miR-6773-3p, hsa-miR-6776-3p, hsa-miR-6778-3p, hsa-miR-6780a-3p, hsa-miR-6781-5p, hsa-miR-6784-5p, hsa-miR-6786-5p, hsa-miR-6787-3p, hsa-miR-6790-5p, hsa-miR-6791-3p, hsa-miR-6792-3p,
hsa-miR-6795-5p, hsa-miR-6799-5p, hsa-miR-6803-5p, hsa-miR-6805-3p, hsa-miR-6807-5p, hsa-miR-6811-3p, hsa-miR-6814-5p, hsa-miR-6815-3p, hsa-miR-6818-5p, hsa-miR-6829-3p, hsa-miR-6832-3p, hsa-miR-6835-3p, hsa-miR-6835-5p, hsa-miR-6838-5p, hsa-miR-6839-5p, hsa-miR-6840-3p, hsa-miR-6842-3p, hsa-miR-6842-5p, hsa-miR-6844, hsa-miR-6849-3p, hsa-miR-6851-5p, hsa-miR-6858-3p, hsa-miR-6864-3p, hsa-miR-6867-3p, hsa-miR-6867-5p,
hsa-miR-6868-3p, hsa-miR-6868-5p, hsa-miR-6870-3p, hsa-miR-6871-5p, hsa-miR-6875-3p, hsa-miR-6879-3p, hsa-miR-6881-3p, hsa-miR-6885-3p, hsa-miR-6885-5p, hsa-miR-6887-3p, hsa-miR-6887-5p, hsa-miR-6890-3p, hsa-miR-7-1-3p, hsa-miR-7-2-3p, hsa-miR-7-5p, hsa-miR-7109-5p, hsa-miR-7110-5p, hsa-miR-7111-3p, hsa-miR-7112-5p, hsa-miR-7113-3p, hsa-miR-7151-3p, hsa-miR-7152-3p, hsa-miR-7156-5p, hsa-miR-7161-5p, hsa-miR-744-3p,
hsa-miR-758-3p, hsa-miR-7850-5p, hsa-miR-8055, hsa-miR-8062, hsa-miR-8064, hsa-miR-8066, hsa-miR-8071, hsa-miR-8073, hsa-miR-8087, hsa-miR-8485, hsa-miR-873-3p, hsa-miR-877-3p, hsa-miR-885-3p, hsa-miR-9-5p, hsa-miR-92a-2-5p, hsa-miR-93-3p, hsa-miR-93-5p, hsa-miR-96-5p, hsa-miR-99b-5p

microRNA set: perikaryon (GO:0043204)
